# Glycated hemoglobin levels

Organism: Homo sapiens
Source: Harmonizome dataset GWAS Catalog SNP-Phenotype Associations
Set type: phenotype
Association: gene-phenotype associations by manual GWAS curation
Measurement: genetic association by data aggregation from genome-wide association and other genetic association studies

An A1C measurement is a quantification of glycated A1C hemoglobin in blood used as an index for blood glucose level over several months. (Experimental Factor Ontology, EFO_0004541)

Genes (16):
HK1, FN3KRP, GCK, HFE, ABCB11, G6PC2, ANK1, TMPRSS6, MYO9B, CDKAL1, SPTA1, ATP11AUN, PIEZO1, SLC30A8, TCF7L2, FADS2

Link: https://www.ebi.ac.uk/gwas/search?query=Glycated hemoglobin levels
